cerebellar atrophy with seizures and variable developmental delay
Danio rerio, Alliance of Genome Resources disease annotations

An autosomal recessive intellectual developmental disorder characterized by cerebellar ataxia associated with atrophy of the cerebellar vermis on brain imaging, seizures, and variable developmental delay that has material basis in homozygous or compound heterozygous mutation in the CACNA2D2 gene on chromosome 3p21.

Identifier: DOID:0070741
Synonyms: CACNA2D2-related disorder; CASVDD
Parent terms: is a autosomal recessive intellectual developmental disorder; is a epilepsy; is a Developmental Disabilities; is a primary cerebellar degeneration
Evidence codes: IEA electronic annotation

Associated genes (2):
- cacna2d2b (calcium voltage-gated channel auxiliary subunit alpha2delta 2b): implicated via orthology, IEA based on CACNA2D2 (Hsa)
- cacna2d2a (calcium voltage-gated channel auxiliary subunit alpha2delta 2a): implicated via orthology, IEA based on CACNA2D2 (Hsa)
